Organism: Caenorhabditis elegans
Source: WormEnrichr library GO Biological Process 2018
Set type: genes annotated to a Gene Ontology biological process

Genes (23):
- air-1 (Aurora kinase)
- bub-1 (Mitotic checkpoint serine/threonine-protein kinase bub-1)
- cdk-2 (Cyclin-dependent kinase 2;cyclin-dependent kinase)
- cye-1 (G1/S-specific cyclin-E)
- fsn-1 (F-box/SPRY domain-containing protein 1)
- glo-2 (Biogenesis of lysosome-related organelles complex 1 subunit 6;Biogenesis of lysosome-related organelles complex 1 subunit 7)
- grdn-1 (Girdin homolog)
- knl-1 (Outer kinetochore KNL1 complex subunit knl-1)
- lab-1 (Long arms of the bivalent protein 1)
- ndc-80 (Kinetochore protein ndc-80)
- pmk-1 (Mitogen-activated protein kinase pmk-1)
- prmt-1 (Protein arginine N-methyltransferase 1)
- rod-1 (Kinetochore-associated protein rod-1)
- snpn-1 (SNAPIN protein homolog)
- spdl-1 (Spindly-like protein spdl-1)
- unc-104 (Kinesin-like protein unc-104)
- unc-89 (Muscle M-line assembly protein unc-89)
- vhp-1 (Tyrosine-protein phosphatase vhp-1;protein-tyrosine-phosphatase)
- wdr-20 (WD repeat-containing protein 20 homolog;WD_REPEATS_REGION domain-containing protein)
- wdr-48 (WD repeat-containing protein 48 homolog)
- wrm-1 (Armadillo repeat-containing protein wrm-1)
- zwl-1 (Protein zwilch homolog)
- zyg-1 (putative serine/threonine-protein kinase zyg-1)

Gene list: positive regulation of cellular protein localization (GO:1903829)
